# monoatomic cation transmembrane transporter activity

Organism: Danio rerio
Source: Gene Ontology annotations
Aspect: molecular function
Further genes annotated only to more specific terms: 423
Evidence codes: IEA electronic annotation

Enables the transfer of cation from one side of a membrane to the other.

Genes annotated directly: enables, IEA (27):
- slc30a8 (solute carrier family 30 member 8)
- slc41a1 (solute carrier family 41 member 1)
- mcoln1a (mucolipin TRP cation channel 1a)
- slc30a1a (solute carrier family 30 member 1a)
- slc12a1 (solute carrier family 12 member 1)
- trpm3 (transient receptor potential cation channel, subfamily M, member 3)
- mcoln1b (mucolipin TRP cation channel 1b)
- mcoln3a (mucolipin TRP cation channel 3a)
- slc30a4 (solute carrier family 30 member 4)
- slc30a7 (solute carrier family 30 member 7)
- slc30a9 (solute carrier family 30 member 9)
- slc12a10.1 (solute carrier family 12 member 10, tandem duplicate 1)
- mcoln3b (mucolipin TRP cation channel 3b)
- slc30a1b (solute carrier family 30 member 1b)
- slc30a10 (solute carrier family 30 member 10)
- trpm1b (transient receptor potential cation channel, subfamily M, member 1b)
- slc12a10.2 (solute carrier family 12 member 10, tandem duplicate 2)
- trpm7 (transient receptor potential cation channel, subfamily M, member 7)
- slc12a2 (solute carrier family 12 member 2)
- slc30a2 (solute carrier family 30 member 2)
- slc41a3 (solute carrier family 41 member 3)
- trpm1a (transient receptor potential cation channel, subfamily M, member 1a)
- slc41a2b (solute carrier family 41 member 2b)
- slc30a5 (solute carrier family 30 member 5)
- slc41a2a (solute carrier family 41 member 2a)
- cax2 (cation/H+ exchanger protein 2)
- slc12a2l (solute carrier family 12 member 2-like)

Identifier: GO:0008324
Synonyms: transmembrane cation transporter activity
Parent terms: is a monoatomic ion transmembrane transporter activity
Child terms with annotated genes: monoatomic cation channel activity (270); proton transmembrane transporter activity (67); solute:monoatomic cation symporter activity (77); ATPase-coupled monoatomic cation transmembrane transporter activity (30); monoatomic cation efflux transmembrane transporter activity (1); metal ion transmembrane transporter activity (339); amino acid:monoatomic cation antiporter activity (1)
